# ACTBL2

Organism: Homo sapiens
Source: miEAA, miRTarBase mature

microRNAs (12):
hsa-miR-599, hsa-miR-100-3p, hsa-miR-320b, hsa-miR-3161, hsa-miR-7153-5p, hsa-miR-320a-3p, hsa-miR-9-3p, hsa-miR-4429, hsa-miR-146a-5p, hsa-miR-146b-5p, hsa-miR-320d, hsa-miR-320c
